Organism: Homo sapiens
Source: ChEA3 tissue library, lung
Content: genes co-expressed with the factor in samples of this tissue

Co-expressed genes (300):
NSMCE1 NSUN3 NDUFA7 MFAP1 IHO1 SPDYE9 RP11-691N7.6 RP11-198M15.1 SPDYE11 HNRNPA3P5 EI24 PCF11 SLC35D1 TM9SF1 ABCG5 ELOVL5 LTB4R2 AC005176.2 PMPCA TMEM51 CCDC107 VN1R1 FITM2 RP11-157G21.2 RHOG
TRAM1L1 ZNF155 TCEA2 FAM86EP CTD-3105H18.14 AP006285.1 AP006285.2 AC009302.2 SPDYE10 DGKA KBTBD3 QPCTL RWDD2B ATF1 ALDH16A1 CCZ1 MRPS17 DYDC1 TSEN2 SULT2A1 PPP1R14D ITGB1BP1 MTERF4 UBE2V2 RPL30P14
SERF1A FSAF1 SERF1B RP11-680E19.1 WRAP73 RP11-804M7.1 NDUFS4 CA14 COX19 SMIM11 COX17 PDCD6IPP2 RPL30P15 TRIM56 SNRPB2 TEX11 SNRPD1 ZNF138 TRMT112 SGF29 RETREG2 PET100 CTC-260F20.3 MRM2 WDR83OS
CCNQ FOXF1 POLR2J BOLA3 MRPL57 PHPT1 AL354828.2 FASTKD5 CYP8B1 CMB9-22P13.1 POLR2F ZNF430 SNRPE COX4I1 STK16 COX16 RPL6P27 RP11-568K15.1 NDUFB6 CPAP MRPL33 POP7 RP11-423H2.1 TPTE2P1 PELO
SRP14 RP11-345J4.5 RPF1 COX6C FANCF CWC25 RP11-358L22.2 SNRPD3 CTD-2192J16.22 RPA3 ATP5MG RNF181 RP11-507M3.1 CDC26 TBCA ZNG1B NISCH RPL36AL HINT1 ISCA2 RTL8B FLJ42102 TMED4 HARBI1 CISD2
NEMF LSM6 NAIF1 ARHGAP17 ZSCAN20 AL353898.1 CDH7 NDUFS6 NTMT1 MRPL53 UBAC2 NDUFB4 MORN4 PTCD1 MRPL47 BTF3L4 LSM4 MED30 NUDCD2 RBM43 NDUFC2 AGMAT TIMM13 MED10 UQCRQ
RP11-864N7.2 RBM8A CISD1 CLPP RPS14 BEX5 TMEM223 SRFBP1 EXOSC8 SURF2 RNASEH2C LSM5 TRIR TMA16 HSPA4L MRPL50 PSMC1 CACYBP CBX3 NDUFA8 UQCC5 C1D MRPL13 TRAPPC2L NXT1
RUVBL2 SETD1A AIMP1 MRPL18 UPF3B ZNF747 RP4-701O16.5 SELENOH GRPEL1 ZCRB1 SUMO1 ATP5MJ FBXO3 SNRPD2 UQCC2 MRPL51 NDUFB2 NCBP2AS2 POLR2K AAGAB SNRPG RBIS CRTC1 UBE2N MRPS7
ATP5ME POLR1F MRPL52 PRR13 NDUFC1 TMEM126A POLE3 PSMD7 RBMX2 COPS7B IL18BP KCTD20 RSBN1 ZNF567 ESF1 CCDC43 ZNF799 SNRNP27 GTF2E2 SOD1 TBX6 RPL26L1 TMEM213 UBE2A SNRPF
CHRAC1 CIB1 C15orf61 CHEK1 PIGG ABRACL HCCS NDUFAF2 TEX30 MRPL11 SEM1 DPY30 ZNF630 DYNLT2B GEMIN8 EIF2S2 SAG HIKESHI MRPS18C STYX MTND4P30 CCDC25 PSMA3 GYG1 HSCB
TIMM8B CCDC34 NUP37 C11orf98 UQCC3 PRDX3 ZNRF1 ZNF576 RNF113A SEC61B COMMD5 CETN3 ZNF511 SPTLC2 SF3B6 CCDC167 AGPAT5 PET117 C1orf35 ABT1 NDUFA12 ATOX1 TERF1 MAD2L2 TMEM11
METAP2 SLC36A3 MAU2 EMC8 NDUFB8 THAP9 UQCR11 KNOP1 TIMM10 SIVA1 LYAR OCIAD1 ZNF432 METTL5 PDCD2 NDUFAF8 DARS1 LSM2 NDUFB3 MIS18A FDX2 HAUS1 FBXL18 GEMIN7 TMEM258

Transcription factor: TTF1 (transcription termination factor 1)
